BROXURIDINE
Homo sapiens, DGIdb

Targets (12):
- TOP2A (DNA topoisomerase II alpha): NCI
- SMN2 (survival of motor neuron 2, centromeric): DTC
- CXCL8 (C-X-C motif chemokine ligand 8): DTC
- G6PD (glucose-6-phosphate dehydrogenase): NCI
- KDM4A (lysine demethylase 4A): DTC
- TSPYL2 (TSPY like 2): NCI
- HOXB1 (homeobox B1): NCI
- AFP (alpha fetoprotein): NCI
- FST (follistatin): NCI
- TGFB1 (transforming growth factor beta 1): NCI
- SERPINE1 (serpin family E member 1): NCI
- SMN1 (survival of motor neuron 1, telomeric): DTC
